# intracellularly calcium-gated chloride channel activity

Organism: Gallus gallus
Source: Gene Ontology annotations
Aspect: molecular function
Evidence codes: IBA biological aspect of ancestor; IEA electronic annotation

Enables the transmembrane transfer of chloride by a channel that opens in response to stimulus by a calcium ion or ions. Transport by a channel involves catalysis of facilitated diffusion of a solute (by an energy-independent process) involving passage through a transmembrane aqueous pore or channel, without evidence for a carrier-mediated mechanism.

Genes annotated directly (4):
- A0A8V0ZXX8: enables, IBA
- ANO1 (anoctamin 1): enables, IBA; IEA
- CLCA2 (chloride channel accessory 2): enables, IEA; IBA
- TTYH3 (tweety family member 3): enables, IBA; IEA

Genes annotated directly: enables, IEA (8):
ANO10, BEST4, BEST1, ANO9, ANO8, ANO6, ANO4, BEST3

Identifier: GO:0005229
Synonyms: intracellular calcium activated chloride channel activity
Parent terms: is a chloride channel activity; is a ligand-gated monoatomic anion channel activity; is a intracellularly calcium-gated channel activity
